Gene list: Balanoposthitis
Species: Homo sapiens
Database: Harmonizome dataset DISEASES Text-mining Gene-Disease Association Evidence Scores 2025
Set type: disease
Association: gene-disease associations from automated text-mining of biomedical literature
Measurement: association by text-mining

Genes (25):
SLC5A2, NANP, DPP4, BOLA1, PAN3, SLC5A1, GYPC, INS, NEU1, GCG, ACKR1, GLP1R, PRR16, SI, MYBPH, MGAM, USH2A, GPT, BLVRA, TOR2A, CEACAM19, CCL22, FCF1, SLPI, TEKT1
